Organism: Xenopus laevis
Source: Gene Ontology annotations
Aspect: cellular component
Evidence codes: ISS sequence or structural similarity

Genes annotated directly (2):
- kxd1.L (KxDL motif containing 1 L homeolog): part of, ISS
- borcs5.L (BLOC-1 related complex subunit 5 L homeolog): part of, ISS

GO term: BORC complex
A protein complex that is involved in positioning of the lysosome within the cytoplasm and which is composed of BLOC1S1, BLOC1S2, BORCS5, BORCS6, BORCS7, BORCS8, KXD1 and SNAPIN. The BORC complex recruits ARL8 at the cytosolic face of lysosomes and couples them to microtubule plus-end-directed kinesin motors.
Identifier: GO:0099078
Parent terms: is a intracellular protein-containing complex
